Phenotype: antennal nerve
Species: Drosophila melanogaster
Database: FlyBase phenotype annotations (phenotypic class, or the anatomical structure affected)
Description: Nerve that carries axons to the adult or larval antennal lobe.
Identifier: FBbt:00006045
Synonyms: AN
Parent terms: is a supraesophageal nerve
Child terms with annotated genes: adult antennal nerve (18)

Genes whose perturbation gives this phenotype (1):
- Lim1 (LIM homeobox 1): Lim1<E9> (somatic clone - tissue specific) PMID:38957438

Further genes annotated to more specific terms (18):
dock, rempA, nompA, nompJ, gig, ato, Oseg4, nompC, nompI, nompE, btv, lz, tilB, unc, rempD, nompF, uncl, nompB
